BUB3
Homo sapiens, miEAA, miRTarBase mature

microRNAs (51):
hsa-let-7d-5p, hsa-miR-106a-3p, hsa-miR-1255b-2-3p, hsa-miR-1276, hsa-miR-1303, hsa-miR-135b-3p, hsa-miR-188-5p, hsa-miR-27a-3p, hsa-miR-27b-3p, hsa-miR-29b-2-5p, hsa-miR-302b-5p, hsa-miR-302d-5p, hsa-miR-3185, hsa-miR-3613-3p, hsa-miR-3670, hsa-miR-3674, hsa-miR-4476, hsa-miR-4477b, hsa-miR-4535, hsa-miR-4800-5p, hsa-miR-492, hsa-miR-497-3p, hsa-miR-513a-5p, hsa-miR-520d-5p, hsa-miR-524-5p,
hsa-miR-548ac, hsa-miR-548bb-3p, hsa-miR-548d-3p, hsa-miR-548h-3p, hsa-miR-548z, hsa-miR-587, hsa-miR-605-5p, hsa-miR-615-3p, hsa-miR-627-3p, hsa-miR-633, hsa-miR-6504-3p, hsa-miR-651-3p, hsa-miR-656-3p, hsa-miR-659-5p, hsa-miR-6800-5p, hsa-miR-6802-5p, hsa-miR-6815-5p, hsa-miR-6828-5p, hsa-miR-6861-3p, hsa-miR-6865-5p, hsa-miR-6866-3p, hsa-miR-6876-5p, hsa-miR-744-3p, hsa-miR-8065, hsa-miR-8071,
hsa-miR-885-5p
